GO term: DNA geometric change
Species: Homo sapiens
Database: Gene Ontology annotations
Description: The process in which a transformation is induced in the geometry of a DNA double helix, resulting in a change in twist, writhe, or both, but with no change in linking number. Includes the unwinding of double-stranded DNA by helicases.
Identifier: GO:0032392
Parent terms: is a DNA conformation change
Aspect: biological process
Evidence codes: IDA direct assay; IEA electronic annotation; ISS sequence or structural similarity; TAS traceable author statement

Genes annotated directly (8):
- BLM (BLM RecQ like helicase): involved in, IDA (part of telomere maintenance) PMID:11735402; ISS (occurs in chromosome, telomeric region); IEA
- DNA2 (DNA replication helicase/nuclease 2): involved in, TAS PMID:27918544
- HMGB1 (high mobility group box 1): involved in, ISS
- HMGB2 (high mobility group box 2): involved in, ISS
- HMGB3 (high mobility group box 3): involved in, ISS
- HNRNPA2B1 (heterogeneous nuclear ribonucleoprotein A2/B1): involved in, ISS (part of positive regulation of telomere maintenance via telomere lengthening)
- MTERF1 (mitochondrial transcription termination factor 1): involved in, IDA PMID:20550934
- WRN (WRN RecQ like helicase): involved in, IDA (part of telomere maintenance) PMID:11735402; ISS (occurs in chromosome, telomeric region); IEA
